Organism: Bos taurus
Source: Gene Ontology annotations
Aspect: molecular function
Evidence codes: IBA biological aspect of ancestor; IEA electronic annotation; ISS sequence or structural similarity

Genes annotated directly (3):
- CLCN3: enables, IEA
- TTYH1 (tweety family member 1): enables, ISS; IBA
- TTYH3 (tweety family member 3): enables, IEA

GO term: volume-sensitive chloride channel activity
Enables the transmembrane transfer of a chloride ion by a volume-sensitive channel. A volume-sensitive channel is a channel that responds to changes in the volume of a cell.
Identifier: GO:0072320
Parent terms: is a volume-sensitive anion channel activity; is a chloride channel activity
